Transcription factor: ZNF679 (zinc finger protein 679)
Species: Homo sapiens
Database: ChEA3, Enrichr query co-occurrence library
Content: the 300 genes that most often appear with the factor in gene lists submitted for enrichment analysis

Co-occurring genes (295):
EGR1 ZNF680 ZNF727 ZNF479 ZNF735 CD36 SBDS ZNF736 IER3 CXCL10 ZNF91 CXCL8 COLEC11 SULF2 ZNF716 NCOA3 SERPINB8 ITM2C FOS ZNF92 ABCA13 PABPC1 AURKB VCAN CYP1B1
ALPP ZNF430 CARD11 DLEC1 SGK1 LRIG1 CPVL BASP1 RELN FGL2 PCDHB16 DPYSL2 DDIT3 ZNF626 ZNF138 RGS18 COL5A1 HSPA1B PTMA ABCA1 MRPS7 OSER1 ZNF254 CTDSP2 PLPPR3
PPP1R15A RGS2 ZBBX LILRB3 ZNF675 ZNF273 ZNF676 NIBAN1 KLF4 TLR1 THBS1 CEBPB BHLHE40 MYC IFI6 ZNF486 NR4A2 VAV3 DAPP1 KLF17 RNU11 IFITM3 GNPDA1 ZNF107 ZNF682
JUNB CPA4 JUN PXDN CNTNAP2 PMEL CCL2 PGF SOAT2 KLF9 ZNF99 ZNF98 KYNU SEMA3E CADPS2 CHST15 BCL11A NRCAM SRCAP DUSP12 ZNF83 DHX15 GDF15 CYP21A2 CDH19
ZMAT3 SEMA3C ACTB ZNF394 HOOK2 MRPS12 FGFR1 PHLDA1 ID2 ZFP36L1 PMAIP1 ZNF681 PRAMEF1 CXCR4 FZD9 SLC6A2 MT1A EPDR1 IL7R CEBPD CPOX SMIM29 FCAR S100P ZNF208
GADD45B PTGS2 AUTS2 CYP51A1 UPP1 LPP ZNF14 AKR1C3 UGT2B4 EPB41L3 SAMD9 GPNMB RGL1 PFKFB3 LRP2 ID3 AKR1B10 CNTN6 ASNS ATP10A XYLT1 FOSB MGAT4C EGR2 TNS3
IGFBP3 TNF PLA2G7 ALDH1A1 SIGLEC10 TRIM48 TRIM51 ZNF117 E2F2 DDR2 SP100 SLC39A10 POLR1B CACNA1A SEMA3A HOPX FKBP14 NLRP2 TRIML2 ZFP42 CNTN5 BIRC3 SLC5A8 HIF1A SAMSN1
HSPA1A HBEGF MT1X FOLR3 CSF1R ADAMTSL1 LPAR1 SLC2A3 SYTL2 MYOM2 MMP25 KPNA2 ALCAM CEMIP2 ERAP2 ZNF573 ELAPOR2 ZNF69 PSG9 CDKN1A HELZ2 SYK RPL7 TUBA4A CFH
CHD6 CCNA1 TXNIP DPP6 LEP CD69 TPTE ACSL1 TENM1 OSBPL8 SLC3A2 ZNF669 PRAG1 CFAP47 MT1G TCN2 BCL3 DNPEP LRRFIP1 STAT4 PRKCQ HCK BMP7 MRTFA PRNP
QRFPR MCL1 H2BC21 LEF1 LYN CAMK2N1 RNF4 SEM1 HNRNPA2B1 ITGAM MSMO1 DPEP2 LDLR GJA1 CFD GADD45G ENC1 TRIB1 DDX17 DOCK8 ADTRP ZNF266 HSPA6 NLRP8 LY96
ACTR3 HSD17B7P2 PLXDC2 STOM ID1 PTPN22 S100A4 HOOK1 YBX1 CLIC4 GPAT3 HERC5 CD163 FCGBP HYDIN EOMES DUSP6 LRRN3 TGFBI TNFRSF12A C3 LGALSL HES4 ZNF239 ZNF85
RSRP1 PCED1B EFNA2 LAMA5 COL3A1 IGFBP5 FMO4 ZMYND8 DUSP19 HECA MMP9 ZNFX1 DPYD TMEM154 VSIG2 MOCOS RBP7 HPSE TBXAS1 TFPI2
